T-Lymphocytopenia
Homo sapiens, Enrichr library Rare Diseases GeneRIF ARCHS4 Predictions

Set type: genes associated with a disease
Resource: https://www.ncbi.nlm.nih.gov/gene/about-generif

Genes (200):
ABCA7, ABTB1, ACAP1, ADAM8, ADCY7, ADGRE5, AKNA, APBB1IP, APOBR, ARHGAP25, ARHGAP27, ARHGAP30, ARHGAP4, ARHGAP45, ARHGAP9, ARHGEF1, ARRB2, ATG16L2, ATP2A3, BACH2, BTN3A1, C11orf21, CARD11, CARMIL2, CASP8,
CCDC88B, CCDC88C, CCND3, CD247, CD28, CD37, CD3E, CD4, CD48, CD5, CD53, CD6, CD7, CD79B, CDC42SE1, CFP, CORO7, COTL1, CSK, CTB-133G6.1, CTD-2207O23.3, CXCR1, CYBC1, CYTH1, CYTH4,
DEF6, DENND1C, DENND2D, DGKA, DNTT, DOCK2, DOCK8, DOK2, DOK3, DPEP2, EFHD2, ETS1, EVI2B, EVL, FCHO1, FCMR, FGD3, FGR, FMNL1, FPR1, FYB1, GBP2, GIMAP1, GIMAP1-GIMAP5, GIMAP4,
GIMAP5, GMIP, GPSM3, GRK2, GRK6, GVINP1, GZMM, HCK, HCLS1, HLA-A, HLA-B, HLA-C, HLA-E, ICAM3, IKZF1, IL10RA, IL16, IL17RA, IL7R, IRF1, IRF2, IRF9, ISG20, ITGAL, JAK3,
KLF2, LAPTM5, LAT, LCK, LCP1, LCP2, LEF1, LILRA2, LILRA6, LILRB3, LIMD2, LITAF, LRCH4, LRRC25, LSP1, MAP4K1, MOB3A, MX2, MYO1F, MYO1G, NBEAL2, NCF1, NCF1B, NCF1C, NCF4,
NCKAP1L, NFAM1, NLRC3, NLRC5, NLRP1, P2RY8, PARVG, PCED1B, PIK3CD, PIK3IP1, PIK3R5, PLCB2, PPM1M, PPP1R18, PRKCH, PSD4, PSTPIP1, PTPN6, PTPRC, R3HDM4, RAC2, RAG2, RASA3, RASAL3, RASGRP2,
RASGRP4, RASSF5, RCSD1, RGS14, RHOG, RIN3, RIPOR2, RNF166, RPS6KA1, RUNX3, S1PR4, SASH3, SELL, SELPLG, SEPTIN1, SH3BP1, SHKBP1, SIPA1, SLC12A9, SMAP2, SPI1, STAT6, STK10, STXBP2, SUN2,
TAGAP, TAP1, TBC1D10C, TCF7, TGFB1, THEMIS2, TMC6, TMC8, TMEM71, TNFRSF14, TNFRSF1B, TP53INP1, TRAF3IP3, TRAV20, TRGV5P, TRIM22, TXNIP, UBASH3A, UNC13D, VAV1, VSIR, WAS, WIPF1, ZAP70, ZDHHC18
